Organism: Homo sapiens
Source: miEAA, miRTarBase mature

microRNAs (8):
hsa-miR-17-3p, hsa-miR-6894-3p, hsa-miR-4673, hsa-miR-558, hsa-miR-335-5p, hsa-miR-4763-5p, hsa-miR-545-5p, hsa-miR-4645-5p

microRNA set: RAB37
